GO term: translation repressor activity
Species: Macaca mulatta
Database: Gene Ontology annotations
Description: Antagonizes ribosome-mediated translation of mRNA into a polypeptide.
Identifier: GO:0030371
Parent terms: is a translation regulator activity
Child terms with annotated genes: mRNA regulatory element binding translation repressor activity (16)
Aspect: molecular function
Evidence codes: IBA biological aspect of ancestor; IEA electronic annotation

Genes annotated directly (5):
- C8H8orf88 (chromosome 8 C8orf88 homolog): enables, IBA
- EIF4EBP1 (eukaryotic translation initiation factor 4E binding protein 1): enables, IBA; IEA
- EIF4EBP2 (eukaryotic translation initiation factor 4E binding protein 2): enables, IBA; IEA
- PAIP2 (poly(A) binding protein interacting protein 2): enables, IBA; IEA
- PAIP2B (poly(A) binding protein interacting protein 2B): enables, IBA

Genes annotated directly: enables, IEA (6):
FMR1, IFRD2, SAMD4A, SAMD4B, SERBP1, TRIM71

Further genes annotated to more specific terms (14):
ZNF540, A0A1D5Q2R6, TYMS, CPEB1, ZFP36L1, CPEB2, SHMT1, CPEB4, IREB2, GIGYF2, CPEB3, ACO1, ZFP36L2, ZFP36
